# tolerance

Organism: Homo sapiens
Source: Harmonizome dataset GeneRIF Biological Term Annotations
Set type: biological term
Association: gene-biological term associations from literature-supported statements describing functions of genes
Measurement: association by literature curation

Genes (334):
ABCC8, ACADS, ACE, ACOD1, ADA, ADH1C, ADIPOQ, ADORA2B, ADRB1, ADRB2, ADRB3, AHSG, AIRE, ALDH2, ANGPT2, APOBEC3G, ARF6, ARHGEF11, ARSA, AS3MT, ATF3, ATF7IP, ATP2A2, ATP6V0A2, BCL2,
BCL2L1, BCL2L11, BCL3, BECN1, BGLAP, BIRC5, BMP7, BPI, BTK, C1QTNF3, C3, CAMP, CAPN10, CBLB, CBX5, CCL18, CCL2, CCL24, CCL28, CCL5, CCR2, CD14, CD19, CD209, CD27,
CD274, CD28, CD34, CD36, CD4, CD40, CD40LG, CD70, CD80, CD83, CD86, CDKN1B, CETP, CGB3, CHGA, CHI3L1, CHIT1, CHRNA7, CHRNB2, CHUK, CLEC4C, CLEC4M, CLEC7A, CLSPN, CNR1,
COL2A1, CPT1A, CREBZF, CRP, CTF1, CTLA4, CTSB, CTSL, CXCL12, CXCR4, CYP2C19, CYP2D6, CYP3A4, DAB2, DEFB4A, DLAT, DOCK8, DOK3, DRD3, DUSP1, DUSP5, DYNLT1, EBAG9, EGFR, EHMT2,
ENHO, ENPP2, ENTPD1, ERLEC1, F5, F8, FABP4, FAS, FASLG, FCER1A, FCGR2B, FCRL3, FOXO1, FOXP3, GAD2, GAL, GAS6, GATA3, GCG, GCK, GH1, GHRL, GIPR, GJB2, GRN,
GSK3B, HAVCR1, HBA1, HCST, HIF1A, HLA-C, HLA-DQA1, HLA-DQB1, HLA-DRB1, HLA-DRB5, HLA-G, HSF1, HSPA1A, HSPB1, ICOS, IDO1, IDO2, IFNA1, IFNAR1, IFNB1, IFNG, IGF1, IGF1R, IGF2, IGFBP1,
IGFBP3, IL10, IL13, IL15, IL15RA, IL1B, IL2, IL22, IL2RA, IL4, IL5, IL6, IL6R, IL7, INO80, INS, IRAK1, IRAK3, IRAK4, IRF4, IRS1, ITCH, ITGA5, ITGAM, ITGB2,
ITGB6, ITLN1, JUN, KCNJ11, KCNMA1, KCNMB4, KIR3DL1, KLRK1, LCT, LEP, LEPR, LGALS3, LILRB4, LPL, MAOA, MBD1, MBP, MGAM, MIR146A, MIR150, MIR155, MPZ, MST1, MTMR9, MTOR,
MTTP, MUC16, NAMPT, NEU3, NFKB1, NFKB2, NOD2, NOS3, NPPA, NPPB, NPY, NRP1, NSMCE2, NT5E, NUCB2, OGG1, OPRD1, OPRK1, OPRM1, PAH, PARD6A, PARP1, PARVG, PAX4, PAX6,
PCNA, PDCD1, PEA15, PER2, PHB1, PIK3CA, PLAT, PLD2, POLH, PON1, PPARG, PPARGC1A, PPP1CA, PRAME, PRDM1, PRKAA1, PRKAA2, PRKAB1, PROC, PRTN3, PSG2, PTGS2, PTPN1, PTPN22, RAD17,
RAD51, RAD9A, RAG2, RARRES2, RBP4, REL, RELB, RETN, RO60, RPS6KB1, SECTM1, SERPINA12, SERPINE1, SERPINF1, SFRP4, SFTPA1, SFTPC, SH2D1A, SHBG, SIRPA, SIRT1, SIT1, SIVA1, SLAMF1, SLC2A2,
SLC2A3, SLC44A4, SLC6A2, SLC6A3, SMAD4, SOD2, STAT3, STAT5B, STAT6, STEAP1, STK25, TARDBP, TCF7L2, TERF1, TERF2, TERT, TFRC, TGFB1, TGFB3, TH, TIMD4, TIRAP, TLR2, TLR4, TLR5,
TLR7, TLR8, TLR9, TNF, TNFAIP3, TNFRSF1A, TNFRSF4, TNFRSF8, TNFSF10, TNFSF13B, TNNI3, TOPBP1, TPH1, TPO, TRA, TRAF2, TRD, TREM1, TRG, TRIB3, TRIM21, TRPM6, TSHR, TSLP, TYROBP,
UBE2V2, UGT1A1, ULK1, VASH1, VEGFA, VWF, WT1, ZBTB7A, ZC3H12A
